membrane organization
Macaca mulatta, Gene Ontology annotations

A process which results in the assembly, arrangement of constituent parts, or disassembly of a membrane. A membrane is a double layer of lipid molecules that encloses all cells, and, in eukaryotes, many organelles; may be a single or double lipid bilayer; also includes associated proteins.

Identifier: GO:0061024
Synonyms: cellular membrane organisation; cellular membrane organization; membrane organisation
Parent terms: is a cellular component organization
Child terms with annotated genes: postsynaptic membrane organization (15); phospholipid transfer to membrane (5); vesicle budding from membrane (59); nuclear envelope organization (41); mitochondrial membrane organization (42); plasma membrane organization (99); membrane invagination (39); membrane disassembly (6); membrane raft organization (18); protein transport within lipid bilayer (2); T-tubule organization (3); neuronal ion channel clustering (6); synaptic vesicle membrane organization (14); protein insertion into membrane (50); membrane fusion (94); midbody abscission (25); membrane assembly (45); nuclear membrane organization (34); membrane fission (10); endoplasmic reticulum membrane organization (18); regulation of membrane lipid distribution (61); presynaptic membrane organization (6); lysosomal membrane organization (6); membrane tubulation (8); membrane bending (3); trans-Golgi network membrane organization (2); intermembrane lipid transfer (34)
Aspect: biological process
Further genes annotated only to more specific terms: 494
Evidence codes: IBA biological aspect of ancestor; IEA electronic annotation

Genes annotated directly (2):
- FCHSD2 (FCH and double SH3 domains 2): involved in, IBA; IEA
- FCHSD1 (FCH and double SH3 domains 1): involved in, IEA; IBA

Genes annotated directly: involved in, IEA (8):
- CIBAR1 (CBY1 interacting BAR domain containing 1)
- CCDC88A (coiled-coil domain containing 88A)
- BAIAP2L2 (BAR/IMD domain containing adaptor protein 2 like 2)
- LPCAT2 (lysophosphatidylcholine acyltransferase 2)
- AGRN (agrin)
- PMP2 (peripheral myelin protein 2)
- CLN3 (CLN3 lysosomal/endosomal transmembrane protein, battenin)
- HIP1R (huntingtin interacting protein 1 related)

Genes annotated directly: involved in, IBA (6):
- LOC716654 (torsin A interacting protein 2)
- MBP (myelin basic protein)
- SH3GL3 (SH3 domain containing GRB2 like 3, endophilin A3)
- SH3GL1 (SH3 domain containing GRB2 like 1, endophilin A2)
- MTSS2 (MTSS I-BAR domain containing 2)
- SH3GLB1 (SH3 domain containing GRB2 like, endophilin B1)
